hsa-miR-92a-1-5p
Homo sapiens, Harmonizome dataset MiRTarBase microRNA Targets

Link: http://mirtarbase.mbc.nctu.edu.tw/php/detail.php?mirtid=MIRT038915
Set type: microRNA
Association: target gene-microRNA associations from low-throughput or high-throughput microRNA targeting studies
Measurement: association by data aggregation

Genes (12):
EEF2, GTPBP4, IQSEC1, MBLAC2, MRPS11, PLK1, RAD51, RPL29, SLC2A4, TUBB, UBB, ZWINT
